Organism: Homo sapiens
Source: DSigDB
Evidence: PubChem bioassay activity

Targets (6):
- NR3C1 (nuclear receptor subfamily 3 group C member 1): Potency 16.9301 uM; Potency 23.9145 uM
- CYP19A1 (cytochrome P450 family 19 subfamily A member 1): Potency 2.1132 uM
- STK33 (serine/threonine kinase 33)
- AR (androgen receptor): Ratio Potency (uM) 9.89298 uM; Potency 10.6822 uM; Potency 21.1317 uM; Potency 23.7101 uM
- ESR1 (estrogen receptor 1): ER Potency (uM) 0.0027644 uM; Potency 0.0038 uM; ER Potency (uM) 0.00530804 uM; Potency 0.0075 uM
- TDP1 (tyrosyl-DNA phosphodiesterase 1): Potency 0.0024 uM; Potency 0.0047 uM; Potency 0.0084 uM; Potency 0.0119 uM

Compound: Sirolimus
